Organism: Homo sapiens
Source: Enrichr library Reactome 2022
Set type: genes taking part in a curated pathway
Resource: https://reactome.org/download-data

Genes (130):
- AAAS (aladin WD repeat nucleoporin)
- AP1B1 (adaptor related protein complex 1 subunit beta 1)
- AP1G1 (adaptor related protein complex 1 subunit gamma 1)
- AP1M1 (adaptor related protein complex 1 subunit mu 1)
- AP1M2 (adaptor related protein complex 1 subunit mu 2)
- AP1S1 (adaptor related protein complex 1 subunit sigma 1)
- AP1S2 (adaptor related protein complex 1 subunit sigma 2)
- AP1S3 (adaptor related protein complex 1 subunit sigma 3)
- AP2A1 (adaptor related protein complex 2 subunit alpha 1)
- AP2A2 (adaptor related protein complex 2 subunit alpha 2)
- AP2B1 (adaptor related protein complex 2 subunit beta 1)
- AP2M1 (adaptor related protein complex 2 subunit mu 1)
- AP2S1 (adaptor related protein complex 2 subunit sigma 1)
- APOBEC3G (apolipoprotein B mRNA editing enzyme catalytic subunit 3G)
- ATP6V1H (ATPase H+ transporting V1 subunit H)
- B2M (beta-2-microglobulin)
- BANF1 (barrier to autointegration nuclear assembly factor 1)
- BTRC (beta-transducin repeat containing E3 ubiquitin protein ligase)
- CCNT1 (cyclin T1)
- CD247 (CD247 molecule)
- CD28 (CD28 molecule)
- CD4 (CD4 molecule)
- CD8B (CD8 subunit beta)
- CDK9 (cyclin dependent kinase 9)
- CUL5 (cullin 5)
- DOCK2 (dedicator of cytokinesis 2)
- ELMO1 (engulfment and cell motility 1)
- ELOB (elongin B)
- ELOC (elongin C)
- FYN (FYN proto-oncogene, Src family tyrosine kinase)
- HCK (HCK proto-oncogene, Src family tyrosine kinase)
- HLA-A (major histocompatibility complex, class I, A)
- HMGA1 (high mobility group AT-hook 1)
- KPNA1 (karyopherin subunit alpha 1)
- KPNB1 (karyopherin subunit beta 1)
- LCK (LCK proto-oncogene, Src family tyrosine kinase)
- NDC1 (NDC1 transmembrane nucleoporin)
- NPM1 (nucleophosmin 1)
- NUP107 (nucleoporin 107)
- NUP133 (nucleoporin 133)
- NUP153 (nucleoporin 153)
- NUP155 (nucleoporin 155)
- NUP160 (nucleoporin 160)
- NUP188 (nucleoporin 188)
- NUP205 (nucleoporin 205)
- NUP210 (nucleoporin 210)
- NUP214 (nucleoporin 214)
- NUP35 (nucleoporin 35)
- NUP37 (nucleoporin 37)
- NUP42 (nucleoporin 42)
- NUP43 (nucleoporin 43)
- NUP50 (nucleoporin 50)
- NUP54 (nucleoporin 54)
- NUP58 (nucleoporin 58)
- NUP62 (nucleoporin 62)
- NUP85 (nucleoporin 85)
- NUP88 (nucleoporin 88)
- NUP93 (nucleoporin 93)
- NUP98 (nucleoporin 98 and 96 precursor)
- PACS1 (phosphofurin acidic cluster sorting protein 1)
- PKN2 (protein kinase N2)
- POM121 (POM121 transmembrane nucleoporin)
- POM121C (POM121 transmembrane nucleoporin C)
- PPIA (peptidylprolyl isomerase A)
- PSIP1 (PC4 and SRSF1 interacting protein 1)
- PSMA1 (proteasome 20S subunit alpha 1)
- PSMA2 (proteasome 20S subunit alpha 2)
- PSMA3 (proteasome 20S subunit alpha 3)
- PSMA4 (proteasome 20S subunit alpha 4)
- PSMA5 (proteasome 20S subunit alpha 5)
- PSMA6 (proteasome 20S subunit alpha 6)
- PSMA7 (proteasome 20S subunit alpha 7)
- PSMA8 (proteasome 20S subunit alpha 8)
- PSMB1 (proteasome 20S subunit beta 1)
- PSMB10 (proteasome 20S subunit beta 10)
- PSMB11 (proteasome subunit beta 11)
- PSMB2 (proteasome 20S subunit beta 2)
- PSMB3 (proteasome 20S subunit beta 3)
- PSMB4 (proteasome 20S subunit beta 4)
- PSMB5 (proteasome 20S subunit beta 5)
- PSMB6 (proteasome 20S subunit beta 6)
- PSMB7 (proteasome 20S subunit beta 7)
- PSMB8 (proteasome 20S subunit beta 8)
- PSMB9 (proteasome 20S subunit beta 9)
- PSMC1 (proteasome 26S subunit, ATPase 1)
- PSMC2 (proteasome 26S subunit, ATPase 2)
- PSMC3 (proteasome 26S subunit, ATPase 3)
- PSMC4 (proteasome 26S subunit, ATPase 4)
- PSMC5 (proteasome 26S subunit, ATPase 5)
- PSMC6 (proteasome 26S subunit, ATPase 6)
- PSMD10 (proteasome 26S subunit, non-ATPase 10)
- PSMD11 (proteasome 26S subunit, non-ATPase 11)
- PSMD12 (proteasome 26S subunit, non-ATPase 12)
- PSMD13 (proteasome 26S subunit, non-ATPase 13)
- PSMD14 (proteasome 26S subunit, non-ATPase 14)
- PSMD2 (proteasome 26S subunit ubiquitin receptor, non-ATPase 2)
- PSMD3 (proteasome 26S subunit, non-ATPase 3)
- PSMD4 (proteasome 26S subunit ubiquitin receptor, non-ATPase 4)
- PSMD5 (proteasome 26S subunit, non-ATPase 5)
- PSMD6 (proteasome 26S subunit, non-ATPase 6)
- PSMD7 (proteasome 26S subunit, non-ATPase 7)
- PSMD8 (proteasome 26S subunit, non-ATPase 8)
- PSMD9 (proteasome 26S subunit, non-ATPase 9)
- PSME1 (proteasome activator subunit 1)
- PSME2 (proteasome activator subunit 2)
- PSME3 (proteasome activator subunit 3)
- PSME4 (proteasome activator subunit 4)
- PSMF1 (proteasome inhibitor subunit 1)
- RAN (RAN, member RAS oncogene family)
- RANBP1 (RAN binding protein 1)
- RANBP2 (RAN binding protein 2)
- RANGAP1 (Ran GTPase activating protein 1)
- RBX1 (ring-box 1)
- RCC1 (regulator of chromosome condensation 1)
- RNASE1 (ribonuclease A family member 1, pancreatic)
- RNASE7 (ribonuclease A family member 7)
- RPS27A (ribosomal protein S27a)
- SEC13 (SEC13 homolog, nuclear pore and COPII component)
- SEH1L (SEH1 like nucleoporin)
- SEM1 (SEM1 26S proteasome subunit)
- SGIP1 (SH3GL interacting endocytic adaptor 1)
- SKP1 (S-phase kinase associated protein 1)
- SLC25A4 (solute carrier family 25 member 4)
- SLC25A5 (solute carrier family 25 member 5)
- SLC25A6 (solute carrier family 25 member 6)
- TPR (translocated promoter region, nuclear basket protein)
- UBA52 (ubiquitin A-52 residue ribosomal protein fusion product 1)
- UBB (ubiquitin B)
- UBC (ubiquitin C)
- XPO1 (exportin 1)

Gene list: Host Interactions Of HIV Factors R-HSA-162909
